# positive regulation of plasminogen activation

Organism: Gallus gallus
Source: Gene Ontology annotations
Aspect: biological process
Evidence codes: IBA biological aspect of ancestor; IDA direct assay; IEA electronic annotation; IMP mutant phenotype

Any process that increases the rate, frequency or extent of plasminogen activation. Plasminogen activation is the process in which plasminogen is processed to plasmin.

Genes annotated directly (3):
- ANXA2 (annexin A2): involved in, IDA PMID:14697359; IBA
- FGF2 (fibroblast growth factor 2): involved in, IMP PMID:7601314
- MELTF (melanotransferrin): involved in, IEA

Identifier: GO:0010756
Parent terms: is a regulation of plasminogen activation; is a positive regulation of protein processing
Regulates: positively regulates plasminogen activation
